Organism: Homo sapiens
Source: DisGeNET, all sources
Class: Neoplastic Process

Score below 0.1, mostly text-mined (10):
- NF1 (neurofibromin 1)
- BTF3P11 (basic transcription factor 3 pseudogene 11)
- TNFRSF11B (TNF receptor superfamily member 11b)
- BRAF (B-Raf proto-oncogene, serine/threonine kinase)
- DHCR24 (24-dehydrocholesterol reductase)
- MTOR (mechanistic target of rapamycin kinase)
- GH1 (growth hormone 1)
- GRPR (gastrin releasing peptide receptor)
- MAP2K7 (mitogen-activated protein kinase kinase 7)
- CXCR4 (C-X-C motif chemokine receptor 4)

Disease: Visual Pathway Glioma
UMLS: C0796418
